# axonal spine

Organism: Mus musculus
Source: Gene Ontology annotations
Aspect: cellular component
Evidence codes: IDA direct assay; ISO sequence orthology

A spine that originates from the axon, usually from the initial segment.

Genes annotated directly (4):
- Slc9a6 (solute carrier family 9 (sodium/hydrogen exchanger), member 6): located in, IDA PMID:23303939
- Gria1 (glutamate receptor, ionotropic, AMPA1 (alpha 1)): located in, IDA PMID:23303939
- Eea1 (early endosome antigen 1): located in, IDA PMID:23303939
- Dbn1 (drebrin 1): located in, ISO

Identifier: GO:0044308
Synonyms: axon spine
Parent terms: is a neuron spine; part of axon
